Gene list: GOBP_POSITIVE_REGULATION_OF_MITOCHONDRIAL_TRANSLATION
Species: Homo sapiens
Database: MSigDB 2026.2.Hs, GO biological process
Description: positive regulation of mitochondrial translation
Exact source: GO:0070131

Members (15):
- MPV17L2 (MPV17 mitochondrial inner membrane protein like 2)
- TACO1 (translational activator of cytochrome c oxidase I)
- NFAT5 (nuclear factor of activated T cells 5)
- UQCC2 (ubiquinol-cytochrome c reductase complex assembly factor 2)
- METTL8 (methyltransferase 8, tRNA N3-cytidine)
- SLC6A6 (solute carrier family 6 member 6)
- FASTKD3 (FASTK mitochondrial RNA regulator 3)
- DDX3X (DEAD-box helicase 3 X-linked)
- RPUSD4 (RNA pseudouridine synthase D4)
- COA3 (cytochrome c oxidase assembly factor 3)
- RMND1 (required for meiotic nuclear division 1 homolog)
- MIURF (mitochondrial elongation factor 1 upstream open reading frame)
- TRUB2 (TruB pseudouridine synthase family member 2)
- C1QBP (complement C1q binding protein)
- RPUSD3 (RNA pseudouridine synthase D3)
